# dephospho-CoA kinase activity

Organism: Gallus gallus
Source: Gene Ontology annotations
Aspect: molecular function
Evidence codes: IBA biological aspect of ancestor; IEA electronic annotation

Catalysis of the reaction: 3'-dephospho-CoA + ATP = ADP + CoA + 2 H+.

Genes annotated directly (2):
- A0A8V0ZIN8: enables, IEA; IBA
- DCAKD (dephospho-CoA kinase domain containing): enables, IEA

Identifier: GO:0004140
Parent terms: is a kinase activity; is a phosphotransferase activity, alcohol group as acceptor
